Organism: Homo sapiens
Source: ChEA3 tissue library, breast
Content: genes co-expressed with the factor in samples of this tissue

Co-expressed genes (300):
POM121L8P, SMIM43, AKNAD1, GML, SKOR1, GALP, AC013467.1, FERRY3, PUDPP2, DBX1, RP11-64K10.1, KRT18P29, TBC1D3P2, ZNF534, NHLH2, EI24P3, CELP, IFIT1P1, PEX12, FAM166AP10, TMEFF2, POM121L1P, BCAP31P2, RP11-364B14.3, NANOS2,
RP11-485B17.9, RP11-586K12.5, CTD-3051L14.13, RP11-726G23.11, AC006499.4, IGHV3-57, OR2T1, HMGA1P7, OR51A9P, RP11-231P20.6, TUBBP8, IGKV1OR2-3, RP11-272J7.6, RP4-775D17.1, SNAI1P1, RP4-659I19.1, RP11-745K9.2, CSH1, MAGEA7P, DRD5, BPIFC, ECEL1P1, GAPDHP49, RP11-145A3.4, APOL5,
RP3-358H7.1, FAM166AP9, HMHB1, RP11-282M16.1, CSH2, OR51A6P, ZYG11AP1, AC092570.3, TRAV22, RP11-944L7.6, CTB-60E11.12, ZNF169, OR51C4P, AC006499.5, DPP3P1, RP11-195F19.5, RP11-615J4.4, CTD-2183H9.7, MAGEB3, ARF4P3, CYP11B1, RP11-537I16.2, AC018880.1, CTD-2224J9.7, HAUS1P3,
SERPINA13P, AQP7P3, AC006509.4, CRYGC, MTCO2P31, KRT18P15, RPL35P9, PGBDF, CCND2P1, RP11-1315F8.2, ANKRD62, STK31, AVP, AC009948.7, CCDC42, CPA1, WFDC5, RANP7, OR4F21, SMARCE1P2, CDX1, AOX3P, RP11-14J7.7, RP3-468B3.4, RP11-192I24.1,
CH17-53B9.4, FAM231C, RABAC1, CTD-2299I21.1, RP3-431A14.4, RP11-72M10.5, RP11-63P12.2, CYP2C61P, DRD5P1, BTF3L4P1, RP11-715L17.1, CT47A1, VN1R7P, RP11-326I11.1, WDR95P, ST13P6, OR4K4P, RP11-598D12.4, THAP2, PSAPL1, RP11-374I15.1, AC009303.3, FAM166AP2, RP11-460B17.1, MEF2AP1,
RP11-549A6.1, RP11-244E17.1, PRDX3P2, TVP23BP1, RP11-1042B17.2, OR52J2P, AQP7P4, CLDN24, BTF3L4P4, IFNA7, RPL14P5, TGFBR3L, TERF1P3, HNRNPA1P43, KRTAP5-2, IGLV3-29, FCHO1, RP11-323K10.1, RP11-1006G14.5, AC019178.2, CRYGB, OR10G7, DYNLL1P4, PRR23D1, OTUD7A,
RP11-529I21.2, RP13-565O16.2, TOR2A, PRR23D2, DIPK1C, RP11-157E21.2, SERPINA9, OR5P4P, PLA2G2C, CLXN, UNC119, PPIAP10, OR4D11, C10orf71, DGAT2L6, GPR32P1, SLC2A6, GOLGA8T, CRP, RP11-864N7.1, IPMKP1, AC007016.3, RP11-244F12.1, SETP21, BRS3,
RP11-386I14.2, RP11-454P7.3, OR4C6, RP11-302F12.2, FTLP12, ELOCP18, MRTFA, CLUHP4, CTC-463N11.1, IQCC, CAMKMT, ELK2AP, CNGA4, FAM90A13, OR5K1, GNPATP, HPCAL4, OR4A8, TRIM54, ALK, KRT84, NAA16, AC009477.7, RP11-421N10.1, RP11-567G24.1,
OXT, TRBV4-2, RP11-690I21.1, HNRNPA1P66, RP1-292L20.2, CTD-2008P7.6, CCDC169-SOHLH2, RHO, HMGB3P10, OR8A1, RP11-1223D19.5, SLC26A9, BSN, QRFP, SIDT1, TMA16, OR8A3P, ELK2BP, RP11-390M11.1, RP11-410L14.1, RP11-76E16.2, HSPA8P20, HIGD2B, OTP, TMEM222,
KCNK17, TKTL2, ANGPTL5, OSM, ARHGEF33, AC004066.2, MCCD1P1, DHH, TRBV6-2, RAB1C, PIK3IP1, AANAT, DNAH7, TRIM53BP, CT55, RP11-424E7.3, MMP21, BHLHA9, OXCT2P1, GPR151, SPATA31A1, CYP11B2, OR10AD1, RP11-382D8.5, OPALIN,
TRBV6-3, RP11-320N7.1, GAL3ST1, GSX2, OR52W1, RRN3P2, EEF1GP4, OR7E66P, LRRTM3, RP11-266L9.3, NKX3-2, GGTLC1, ESPNL, FSCN2, AP000647.3, SLCO1A2, POU5F1B, U66059.29, RP1-19N1.1, CSPG4P11, HOXA2, OR10G4, HDGFL1, SOX8, FAM32BP,
ZIC3, PLK5, ESRRB, PSTPIP1, RBM22P6, ZBTB22, ANAPC1P1, AC006033.22, CAPN5, GUSBP4, RP11-793L10.1, RPS17P15, AKAP1, C17orf75, MMP20, CRIPTOP5, SSTR3, IL17RA, KIF5A, GPR84, SH3RF3, AC009945.4, RP11-140C5.3, LRFN2, AWAT2

Transcription factor: SP9 (Sp9 transcription factor)
